# Decreased Tail Pigmentation MP:0011277

Organism: Mus musculus
Source: Enrichr library MGI Mammalian Phenotype Level 4 2024
Set type: genes associated with a phenotype
Resource: http://www.informatics.jax.org/

Genes (14):
Fscn1, Hcfc1, Kit, Kitl, Lyst, Mc1r, Mitf, Myo10, Mysm1, Oca2, Pax3, Rack1, Sox10, Tpcn2
